# GSK690693

Organism: Homo sapiens
Source: DGIdb

Targets (15):
- PAK4 (p21 (RAC1) activated kinase 4): inhibitor; GuideToPharmacology
- PRKCQ (protein kinase C theta): inhibitor; GuideToPharmacology
- AKT2 (AKT serine/threonine kinase 2): inhibitor; GuideToPharmacology
- LATS2 (large tumor suppressor kinase 2): inhibitor; GuideToPharmacology
- PIK3CA (phosphatidylinositol-4,5-bisphosphate 3-kinase catalytic subunit alpha): JAX-CKB
- AKT1 (AKT serine/threonine kinase 1): inhibitor; GuideToPharmacology
- PAK5 (p21 (RAC1) activated kinase 5): inhibitor; GuideToPharmacology
- AKT3 (AKT serine/threonine kinase 3): inhibitor; GuideToPharmacology, TTD
- PRKX (protein kinase cAMP-dependent X-linked catalytic subunit): inhibitor; GuideToPharmacology
- PTEN (phosphatase and tensin homolog): JAX-CKB
- PRKACA (protein kinase cAMP-activated catalytic subunit alpha): inhibitor; GuideToPharmacology
- PRKACB (protein kinase cAMP-activated catalytic subunit beta): inhibitor; GuideToPharmacology
- PAK6 (p21 (RAC1) activated kinase 6): inhibitor; GuideToPharmacology
- FLT3 (fms related receptor tyrosine kinase 3): JAX-CKB
- PRKG1 (protein kinase cGMP-dependent 1): inhibitor; GuideToPharmacology
